Set: RNA polymerase II
Organism: Homo sapiens
Source: Harmonizome dataset CM4AI U2OS Cell Map Protein Localization Assemblies
Set type: biological term
Association: protein-biological term associations from integrated AP-MS interactions and IF imaging
Measurement: association by data aggregation

Genes (8):
- URI1 (URI1 prefoldin like chaperone)
- GPN1 (GPN-loop GTPase 1)
- POLR2C (RNA polymerase II subunit C)
- POLR2B (RNA polymerase II subunit B)
- POLR3H (RNA polymerase III subunit H)
- POLR2I (RNA polymerase II subunit I)
- POLR3A (RNA polymerase III subunit A)
- RPAP1 (RNA polymerase II associated protein 1)
